Organism: Caenorhabditis elegans
Source: WormEnrichr library Coexpression Predicted GO Molecular Function 2018
Set type: genes predicted for the term from their co-expression with genes already linked to it

Genes (62):
wnk-1, jmjd-2, ric-8, ekl-4, hbl-1, osg-1, dhhc-1, gldi-4, rab-14, alg-2, pha-4, lit-1, mel-11, inx-3, egl-27, set-16, pat-9, cst-1, lat-1, let-526, ces-2, lhpp-1, pab-2, zfp-1, pqn-80,
egl-5, sam-10, hmp-1, epc-1, pbrm-1, mls-2, C56E6.2, dsh-1, nono-1, htz-1, ceh-16, cwn-2, nsy-4, rabr-1, csk-1, exc-4, mbk-2, mig-2, let-19, let-502, vab-1, eya-1, kin-19, let-418, cbp-1,
elt-6, dpy-27, cfz-2, grdn-1, F14B4.1, ceh-20, daf-19, mec-8, F47G4.4, atf-6, asd-1, ebax-1

Set: activating transcription factor binding (GO:0033613)
